Organism: Schizosaccharomyces pombe
Source: PomBase single-locus phenotype annotations

Genes whose perturbation gives this phenotype (1):
- wis1 (mitogen-activated protein kinase kinase Wis1): wis1deltaN100 (partial_amino_acid_deletion, Not assayed or wild type, Western blot assay) PMID:12181336; wis1deltaN200 (partial_amino_acid_deletion, Not assayed or wild type, Western blot assay) PMID:12181336

Phenotype: increased protein phosphorylation during cellular hyperosmotic response
A cellular process phenotype observed in the vegetative growth phase of the life cycle in which the phosphorylation of one or more specific proteins, or of specific protein sites, occurs to a greater extent than normal during a cellular hyperosmotic response.
Identifier: FYPO:0001265
Synonyms: increased protein phosphorylation during cellular hyperosmotic response during vegetative growth
Parent terms: is a increased protein phosphorylation during vegetative growth
